Organism: Rattus norvegicus
Source: Rat Genome Database disease ontology annotations
Evidence codes: ISO sequence orthology

Genes annotated directly (4):
- Aldh18a1 (aldehyde dehydrogenase 18 family, member A1): ISO PMID:18478038
- Nf1 (neurofibromin 1): ISO from ClinVar PMID:12522551
- Rhoa (ras homolog family member A): ISO from CTD PMID:31570889
- Mre11 (MRE11 double strand break repair nuclease): ISO PMID:15574463

Further genes annotated to more specific terms (64):
Arid1b Atm Atm<em1Kyo> Bak1 Bax Bglap Bik Bmp4 Braf Brpf1 C8h11orf65 Ccnd1 Ccnh Cftr Dcaf8 Eif4ebp1 Epas1 Ext1 Fgfr1 Flna Fn1 Gabbr1 Gnaq Hdac4 Hras
Ifng Il2 Il6 Kras Lrsam1 Lztr1 Map2k2 Mmp2 Mmp3 Mmp9 Msh6 Nf2 Notch1 Nras Pcna Pi4ka Pigl Pik3ca Pik3r5 Pnkp Ptpn11 Rasa1 Rnf135 Robo3 Rora
Slc18a1 Slc19a3 Smarcb1 Smarce1 Snap29 Spred1 Tgfbr2 Tlk2 Tmtc4 Tsc1 Tsc2 Tuba8 Vegfa Vhl

Disease: Neurocutaneous Syndromes
A group of disorders characterized by ectodermal-based malformations and neoplastic growths in the skin, nervous system, and other organs.
Identifier: DOID:9001734
Synonyms: Neurocutaneous Disorder; Neurocutaneous Disorders; Neurocutaneous Syndrome; Neuroectodermal Dysplasia Syndrome; Neuroectodermal Dysplasia Syndromes; Phacomatoses
Parent terms: is a ectodermal dysplasia; is a syndrome; is a nervous system disease
Child terms with annotated genes: CEDNIK syndrome (2); linear nevus sebaceous syndrome (4); Sturge-Weber syndrome (7); CHIME syndrome (1); ataxia telangiectasia (16); tuberous sclerosis (11); von Hippel-Lindau disease (7); neurofibromatosis (21); PHACE Association (1); Neurocutaneous Melanosis (1); Encephalocraniocutaneous Lipomatosis (1)
